SOX9 22984422 CHIPCHIP TESTIS RAT
Rattus norvegicus (genes given as human orthologs), ChEA3, literature ChIP-seq library

Content: genes bound by the factor in one published ChIP-seq study

Putative targets (44):
GIT2 NOP16 HIGD2A NCKAP1L MARS1 NPFFR1 RBBP9 RPL7 DPF1 RPL41 SLC45A2 POU3F3 RAP1A MXD3 CLIC2 SCN4A NAXD XYLT2 SKA3 PPP6C PASK OSR1 MED13 AKAP4 NPSR1
CYP39A1 RPS21 DDC KAZALD1 PRELID1 MCM7 CFI RAP2A PPP1R7 UBA52 ANKRD13A CRYL1 RBM22 ASMT SAMD4B FKBPL RAB24 ZNF655 MRPL57
